Organism: Homo sapiens
Source: Harmonizome dataset GO Biological Process Annotations 2025
Set type: biological process
Association: gene-biological process associations from curated gene annotations
Measurement: association by literature curation

Genes (7):
- CYP1A1 (cytochrome P450 family 1 subfamily A member 1)
- CYP2C8 (cytochrome P450 family 2 subfamily C member 8)
- CYP2E1 (cytochrome P450 family 2 subfamily E member 1)
- CYP3A4 (cytochrome P450 family 3 subfamily A member 4)
- CYP3A5 (cytochrome P450 family 3 subfamily A member 5)
- CYP3A7-CYP3A51P (CYP3A7-CYP3A51P readthrough)
- CYP4A22 (cytochrome P450 family 4 subfamily A member 22)

Gene list: lipid hydroxylation
Link: http://amigo.geneontology.org/amigo/term/GO:0002933
